Gene set: Renal HEK-293 BTO:0000007 HEK293 R2
Species: Homo sapiens
Database: Enrichr library ProteomicsDB 2020
Set type: proteins with high abundance in a cell line or tissue by mass spectrometry
Resource: https://www.proteomicsdb.org/

Genes (618):
AATF, ABHD10, ACAD11, ACAT2, ACBD7, ACOT2, ACP1, ACTL6A, ACTR1A, ACTR6, ADAT1, ADAT2, ADCK1, ADSS2, AGPAT1, AGPAT4, AHDC1, AKAP8L, AKR7A2, AKT1S1, ALDH1A2, ALDOC, ALG9, ALKBH3, ALKBH4,
ALYREF, AMZ2, ANAPC13, AP2S1, APBB1, ARHGAP39, ARHGAP8, ASB3, ASF1A, ATAD3A, ATG2A, ATG9A, ATP5MG, ATP6V0C, ATP6V1A, ATP6V1D, ATP6V1E1, ATP6V1F, ATXN7L3B, B3GLCT, BANP, BARD1, BCOR, BOP1, BPNT1,
BRCA2, BRD2, BRIX1, BTF3L4, BUB3, C1orf122, C1orf52, C6orf120, C6orf89, C8orf33, CA2, CA8, CACYBP, CADM1, CAND2, CAPN15, CASZ1, CBFA2T2, CBX4, CBX6, CCDC82, CCNL1, CCT3, CCT4, CCT5,
CCT8, CD2BP2, CD81, CDAN1, CDC26, CDC42EP1, CDCA3, CDIPT, CDK4, CDK8, CDKN2C, CDV3, CEP43, CEP78, CFL2, CHML, CHPT1, CIRBP, CKB, CKS2, CLGN, CLNS1A, CLPP, CNIH4, COPS8,
COX6A1, CPNE8, CPSF3, CREG1, CRTC2, CSPP1, CTDNEP1, CTPS1, CTPS2, CUTA, DAXX, DAZAP1, DCAF7, DCP2, DCTN4, DCTPP1, DDX1, DDX10, DDX17, DDX39A, DDX39B, DDX41, DEGS1, DERL2, DHX30,
DHX34, DHX9, DMXL2, DNAJC5, DNASE2, DOCK4, DOHH, DOLPP1, DPH2, DROSHA, DUT, DVL2, DYNC1LI2, DYNC2H1, DYNC2LI1, EAPP, EBP, EDC4, EFTUD2, EIF2B3, EIF2S3, EIF3B, EIF3I, EIF4EBP1, EIF4EBP2,
EIF6, ELAC2, ELAVL1, ELK1, EMC9, EMG1, EPC1, ERCC4, ERH, ERO1B, EVI5, EVI5L, EXO1, EXOSC5, EXOSC8, FAAP100, FAIM, FANCA, FARP2, FBXO11, FBXO3, FBXO30, FCER1G, FHIP1B, FOXJ2,
FOXRED2, FSD1, FUBP3, FUS, FUT4, GABARAP, GAPVD1, GDI1, GEMIN2, GEMIN7, GET3, GGCX, GLRX5, GLUL, GNA11, GNG4, GNL3, GORASP1, GPATCH1, GTF2IRD1, GTF3C5, GTPBP3, H2AC21, HAUS5, HIGD2A,
HLCS, HNRNPA3, HNRNPC, HNRNPH1, HNRNPH2, HNRNPLL, HNRNPM, HNRNPR, HNRNPU, HNRNPUL1, IBA57, IFRD2, IFT172, IFT46, IFT57, ILF3, IMPDH1, INA, INO80E, IPO4, IRAK1, IRF2BP1, ISOC2, ISYNA1, ITGB8,
KANSL3, KAT6A, KATNB1, KCTD12, KCTD15, KDELR1, KDM4A, KDM6A, KHDRBS1, KHDRBS3, KHSRP, KIF5B, KIFBP, KIFC1, LANCL1, LARP1B, LARP6, LATS1, LENG1, LETMD1, LIN9, LMAN2L, LMTK2, LRRC8C, LSM1,
LSM3, LUC7L2, LYPLA2, LYST, MACROD1, MACROH2A2, MANSC1, MAP2K2, MAP3K2, MAPK3, MAT2A, MATR3, MAZ, MBD3, MBD4, MBTD1, MCL1, MCM2, MCM4, MCM8, MDC1, MED16, MED19, MED31, METTL1,
MGST2, MIER3, MMACHC, MOB1A, MOCS2, MPDU1, MPP2, MRPL21, MRPL23, MRPL4, MRPL55, MRPS18B, MRPS23, MSI1, MT-CO1, MT-ND4, MTF2, MTMR3, MTRF1L, MUS81, MYBL2, NAA38, NANS, NBEAL1, NBR1,
NCDN, NDEL1, NDUFA11, NDUFA13, NDUFA9, NDUFB4, NDUFS6, NEFL, NEFM, NGRN, NISCH, NKAP, NME6, NOB1, NONO, NPM3, NR2C2AP, NR2F6, NSL1, NSMCE4A, NUBP2, NUDT19, NUP43, NXT1, OAT,
OIP5, OSBP, OSBPL11, OSBPL6, PABPN1, PARP16, PBRM1, PCGF5, PCGF6, PCMT1, PDCD5, PDCD7, PDE4DIP, PDHA1, PDXP, PEPD, PEX5, PFAS, PFDN6, PGAM1, PHB2, PHC2, PHF12, PHF21A, PIN1,
PIN4, PKN2, PLCL2, PLXNA2, PM20D2, PNMA2, PNPO, PODXL2, POLD2, POLDIP2, POLE3, POLG, POLL, POLR1C, POLR3A, POLR3E, POLR3H, POLRMT, PPIL4, PPOX, PPP1R13B, PPP1R35, PPP1R9A, PPP2R2A, PPP2R3A,
PPT1, PRDX3, PRDX4, PRDX6, PRKD1, PRMT1, PRMT5, PRPF19, PRPF38A, PRPF4, PSMA7, PSMB1, PSMB5, PSMC3, PSMD2, PSMD4, PTBP1, PTBP3, PTGES3, PTPN3, PUS10, QARS, QTRT1, R3HCC1, R3HCC1L,
RAD51C, RAD54L2, RALGAPA1, RANGRF, RAVER1, RBBP4, RBBP7, RBFA, RBM14, RBM15B, RBM8A, RBMS1, RCC2, RCCD1, RCE1, REST, RFX1, RGL2, RING1, RNF41, RNF7, RNPS1, RPE, RPF1, RPL10,
RPL11, RPL12, RPL13, RPL14, RPL15, RPL19, RPL22, RPL26, RPL26L1, RPL27A, RPL30, RPL35, RPL36, RPL4, RPL8, RPP25L, RPS11, RPS14, RPS15A, RPS16, RPS18, RPS20, RPS23, RPS28, RPS3,
RPS3A, RPS4X, RPS5, RPS7, RPS8, RPS9, RPSA, RPTOR, RUVBL2, RXRA, SACK1D, SAMD4B, SASH1, SAV1, SBF2, SCAMP2, SCAMP3, SCAP, SCOC, SCRN3, SDHD, SEC13, SEC23A, SEC61G, SECISBP2,
SENP6, SESN2, SETD1B, SFPQ, SFT2D3, SFXN1, SGK3, SGTB, SHPK, SHQ1, SIK2, SLC25A11, SLC27A3, SLC30A5, SLC30A7, SLC35F2, SLC38A9, SLC7A6, SLFN11, SMARCB1, SNRNP200, SNRNP40, SNRPC, SNRPD1, SNRPD3,
SNU13, SNX14, SNX24, SPAG7, SPC24, SPIRE1, SPNS1, SREBF2, SRM, SRSF11, SRSF9, SSRP1, STARD13, STEAP2, STRN3, STUB1, SUFU, SUPT3H, SUPT7L, SYNCRIP, SZT2, TAB1, TAB2, TAF5, TAF5L,
TARBP1, TARBP2, TBCE, TBCEL, TBX3, TCEAL1, TCP1, TEAD1, TECR, TFPT, THADA, THOC3, TIMM8A, TLE3, TLK2, TMEM161A, TMEM161B, TMEM38B, TMEM50A, TMEM9, TMPO, TNRC18, TNRC6C, TOMM40, TOMM6,
TONSL, TP53, TPCN1, TRAF6, TRERF1, TRIM28, TRIP13, TRMT1, TRMT13, TRMT61A, TSC1, TSEN34, TSEN54, TSPYL1, TTC21B, TTLL12, TTN, TUBB8, TUBG1, TUBGCP2, TUFM, TWNK, TXNDC17, U2AF1, U2AF2,
UBE2J2, UBE2S, UBN2, UBQLN2, UBXN1, UBXN6, UCK1, UCKL1, UHRF1, UQCC4, USP13, USP40, USP6NL, VAMP2, VANGL1, VMA21, VPS26A, VPS54, WASF1, WDR26, WDR4, WDR41, WDR45, WDR6, WDR73,
WDR77, WDSUB1, WWOX, XPA, XRCC3, YRDC, YTHDF2, ZBTB10, ZBTB2, ZBTB40, ZBTB7A, ZC3HAV1L, ZHX2, ZNF219, ZNF428, ZNF503, ZNF644, ZNF768
